Disease: Noonan syndrome 9
Species: Saccharomyces cerevisiae S288C
Database: Alliance of Genome Resources disease annotations
Description: A Noonan syndrome that has material basis in heterozygous mutation in the SOS2 gene on chromosome 14q21.
Identifier: DOID:0060587
Synonyms: NS9; SOS2-RELATED CONDITION
Parent terms: is a autosomal dominant disease; is a Noonan syndrome
Evidence codes: IEA electronic annotation

Associated genes (1):
- CDC25 (Ras family guanine nucleotide exchange factor CDC25): implicated via orthology, IEA based on SOS2 (Hsa)
